Organism: Drosophila melanogaster
Source: Gene Ontology annotations
Aspect: biological process
Evidence codes: IBA biological aspect of ancestor; IMP mutant phenotype

Genes annotated directly (23):
- cold (coiled): involved in, IMP PMID:20570942
- Gli (Gliotactin): involved in, IMP PMID:12930776
- Gasp (gasp): involved in, IMP PMID:23826295
- knk (knickkopf): involved in, IMP PMID:10887083
- nrv2 (nervana 2): involved in, IMP PMID:10887083
- sinu (sinuous): involved in, IMP PMID:10887083; IBA
- vari (varicose): involved in, IMP PMID:10887083
- Sec24CD (Secretory 24CD): involved in, IMP PMID:20045324
- Nrg (Neuroglian): involved in, IMP PMID:12930776
- Nrx-IV (Neurexin IV): involved in, IMP PMID:12930776
- pck (pickel): involved in, IMP PMID:10887083; IBA
- obst-A (obstructor-A): involved in, IMP PMID:23826295
- cora (coracle): involved in, IMP PMID:12930776
- crok (crooked): involved in, IMP PMID:20570942
- ttk (tramtrack): involved in, IMP PMID:17881489
- crim (crimpled): involved in, IMP PMID:20570942
- mmy (mummy): involved in, IMP PMID:10887083
- Lac (Lachesin): involved in, IMP PMID:10887083; IMP PMID:14681183
- conv (convoluted): involved in, IMP PMID:10887083
- Cht6 (Chitinase 6): involved in, IMP PMID:32770153
- Cht2 (Chitinase 2): involved in, IMP PMID:32770153
- Cht5 (Chitinase 5): involved in, IMP PMID:32770153
- kune (kune-kune): involved in, IBA

Further genes annotated to more specific terms (31):
- kkv (krotzkopf verkehrt)
- dpp (decapentaplegic)
- pasi2 (pasiflora 2)
- deltaCOP (Coat Protein (coatomer) delta)
- ft (fat)
- ds (dachsous)
- chico (chico)
- sqh (spaghetti squash)
- Mcr (Macroglobulin complement-related)
- dsh (dishevelled)
- pasi1 (pasiflora 1)
- fz (frizzled)
- Atpalpha (Na pump alpha subunit)
- sano (serrano)
- Egfr (Epidermal growth factor receptor)
- Chc (Clathrin heavy chain)
- gammaCOP (Coat Protein (coatomer) gamma)
- serp (serpentine)
- fj (four-jointed)
- Mmp1 (Matrix metalloproteinase 1)
- bark (bark beetle)
- Fas2 (Fasciclin 2)
- Rho1 (Rho1)
- garz (gartenzwerg)
- stan (starry night)
- wus (wurst)
- emp (epithelial membrane protein)
- grh (grainy head)
- zip (zipper)
- verm (vermiform)
- rtv (retroactive)

GO term: regulation of tube size, open tracheal system
Ensuring that an epithelial tube in an open tracheal system is of the correct length and diameter. Tracheal tubes undergo highly regulated tube-size increases during development, expanding up to 40 times their initial size by the end of larval life. Tube size appears to be controlled by regulation of apical membrane expansion and secretion, rather than by changes in cell number, size or shape.
Identifier: GO:0035151
Synonyms: regulation of tracheal tube size
Parent terms: is a regulation of tube size; is a regulation of tube architecture, open tracheal system
Child terms with annotated genes: regulation of tube diameter, open tracheal system (11); regulation of tube length, open tracheal system (30)
